Organism: Nakaseomyces glabratus CBS 138
Source: Gene Ontology annotations
Aspect: molecular function
Evidence codes: ISM sequence model

Genes annotated directly (2):
- tI(UAU)1 (tRNA-Ile): enables, ISM PMID:9023104
- tI(UAU)2 (tRNA-Ile): enables, ISM PMID:9023104

GO term: AUA codon-amino acid adaptor activity
A triplet codon-amino acid adaptor activity that recognizes an AUA codon.
Identifier: GO:0033435
Synonyms: ATA codon-amino acid adaptor activity
Parent terms: is a triplet codon-amino acid adaptor activity
